Organism: Canis lupus familiaris
Source: Gene Ontology annotations
Aspect: biological process
Evidence codes: IEA electronic annotation

Genes annotated directly: involved in, IEA (4):
- LHCGR (luteinizing hormone/choriogonadotropin receptor)
- NSMF (NMDA receptor synaptonuclear signaling and neuronal migration factor)
- SLC5A5 (solute carrier family 5 member 5)
- WT1 (WT1 transcription factor)

Further genes annotated to more specific terms (3):
EDN1 EDNRA NOTCH1

GO term: cellular response to gonadotropin stimulus
Any process that results in a change in state or activity of a cell (in terms of movement, secretion, enzyme production, gene expression, etc.) as a result of a gonadotropin stimulus.
Identifier: GO:0071371
Synonyms: cellular response to gonadotrophin stimulus
Parent terms: is a cellular response to hormone stimulus; is a response to gonadotropin
Child terms with annotated genes: cellular response to human chorionic gonadotropin stimulus (2); cellular response to follicle-stimulating hormone stimulus (3); cellular response to luteinizing hormone stimulus (3)
